# LINC02676

Organism: Homo sapiens
Source: Enrichr library lncHUB lncRNA Co-Expression
Set type: genes whose expression correlates most with the named gene across public RNA-seq samples
Resource: https://amp.pharm.mssm.edu/lnchub/

Genes (100):
- ATOSA (atos homolog A)
- ADAM20 (ADAM metallopeptidase domain 20)
- KIF27 (kinesin family member 27)
- PSD3 (pleckstrin and Sec7 domain containing 3)
- NFKBIZ (NFKB inhibitor zeta)
- POTED (POTE ankyrin domain family member D)
- ZNF587B (zinc finger protein 587B)
- RNF113B (ring finger protein 113B)
- CFAP70 (cilia and flagella associated protein 70)
- ZNF283 (zinc finger protein 283)
- ANKRD36B (ankyrin repeat domain 36B)
- SPDYE8 (speedy/RINGO cell cycle regulator family member E8)
- PRSS37 (serine protease 37)
- TAS2R3 (taste 2 receptor member 3)
- HECTD2 (HECT domain E3 ubiquitin protein ligase 2)
- ZNF790 (zinc finger protein 790)
- TAS2R30 (taste 2 receptor member 30)
- VMP1 (vacuole membrane protein 1)
- NEK10 (NIMA related kinase 10)
- POTEF (POTE ankyrin domain family member F)
- CCDC7 (coiled-coil domain containing 7)
- OR1L6 (olfactory receptor family 1 subfamily L member 6)
- BLTP1 (bridge-like lipid transfer protein family member 1)
- ALMS1 (ALMS1 centrosome and basal body associated protein)
- TVP23C (trans-golgi network vesicle protein 23 homolog C)
- TAS2R50 (taste 2 receptor member 50)
- ANKRD30A (ankyrin repeat domain 30A)
- RBM20 (RNA binding motif protein 20)
- ZNF587 (zinc finger protein 587)
- DICER1 (dicer 1, ribonuclease III)
- TAS2R20 (taste 2 receptor member 20)
- KIAA0825 (KIAA0825)
- ZNG1C (Zn regulated GTPase metalloprotein activator 1C)
- ZNF678 (zinc finger protein 678)
- POTEJ (POTE ankyrin domain family member J)
- MBD5 (methyl-CpG binding domain protein 5)
- ZBTB37 (zinc finger and BTB domain containing 37)
- CLHC1 (clathrin heavy chain linker domain containing 1)
- ZNF484 (zinc finger protein 484)
- POTEI (POTE ankyrin domain family member I)
- RCOR3 (REST corepressor 3)
- LRP1B (LDL receptor related protein 1B)
- ZNF782 (zinc finger protein 782)
- DNAH14 (dynein axonemal heavy chain 14)
- GXYLT2 (glucoside xylosyltransferase 2)
- ZNG1E (Zn regulated GTPase metalloprotein activator 1E)
- UBN2 (ubinuclein 2)
- TAS2R31 (taste 2 receptor member 31)
- ADGRV1 (adhesion G protein-coupled receptor V1)
- MYSM1 (Myb like, SWIRM and MPN domains 1)
- MIPOL1 (mirror-image polydactyly 1)
- BRWD1 (bromodomain and WD repeat domain containing 1)
- AKAP9 (A-kinase anchoring protein 9)
- TAS2R13 (taste 2 receptor member 13)
- SESTD1 (SEC14 and spectrin domain containing 1)
- ARHGEF38 (Rho guanine nucleotide exchange factor 38)
- TAS2R19 (taste 2 receptor member 19)
- ZNF552 (zinc finger protein 552)
- CHD1 (chromodomain helicase DNA binding protein 1)
- ULK4 (unc-51 like kinase 4)
- PATJ (PATJ crumbs cell polarity complex component)
- TULP4 (TUB like protein 4)
- NBPF6 (NBPF member 6)
- SPOPL (speckle type BTB/POZ protein like)
- SPICE1 (spindle and centriole associated protein 1)
- LRBA (LPS responsive beige-like anchor protein)
- ZNF460 (zinc finger protein 460)
- POTEG (POTE ankyrin domain family member G)
- TRPS1 (transcriptional repressor GATA binding 1)
- NBPF4 (NBPF member 4)
- ZNF91 (zinc finger protein 91)
- ANKRD36 (ankyrin repeat domain 36)
- NOTCH2NLA (notch 2 N-terminal like A)
- ANKRD61 (ankyrin repeat domain 61)
- TAS2R4 (taste 2 receptor member 4)
- PLXDC2 (plexin domain containing 2)
- CCDC66 (coiled-coil domain containing 66)
- OR13G1 (olfactory receptor family 13 subfamily G member 1)
- TTC6 (tetratricopeptide repeat domain 6)
- PBOV1 (prostate and breast cancer overexpressed 1)
- CASD1 (CAS1 domain sialic acid O acetyltransferase 1)
- ZNF814 (zinc finger protein 814)
- OR14A2 (olfactory receptor family 14 subfamily A member 2)
- ZNF717 (zinc finger protein 717)
- POU5F2 (POU domain class 5, transcription factor 2)
- OR1C1 (olfactory receptor family 1 subfamily C member 1)
- OR14K1 (olfactory receptor family 14 subfamily K member 1)
- ZNF43 (zinc finger protein 43)
- TAS2R46 (taste 2 receptor member 46)
- MAP3K1 (mitogen-activated protein kinase kinase kinase 1)
- SHPRH (SNF2 histone linker PHD RING helicase)
- OR6F1 (olfactory receptor family 6 subfamily F member 1)
- STH (saitohin)
- MON2 (MON2 regulator of endosome-to-Golgi trafficking)
- GNRHR (gonadotropin releasing hormone receptor)
- ZNF891 (zinc finger protein 891)
- SLC4A7 (solute carrier family 4 member 7)
- USP17L2 (ubiquitin specific peptidase 17 like family member 2)
- SPDYE9 (speedy/RINGO cell cycle regulator family member E9)
- GARIN6 (golgi associated RAB2 interactor family member 6)
